Organism: Mus musculus
Source: miEAA, miRTarBase mature

microRNAs (3):
- mmu-miR-181a-5p
- mmu-miR-3470a
- mmu-miR-7b-5p

microRNA set: Invs
